Organism: Caenorhabditis elegans
Source: WormEnrichr library GO Molecular Function AutoRIF
Set type: genes linked to the term through PubMed papers that mention both

Genes (64):
rba-1, aak-2, lips-7, let-418, daf-2, end-1, egl-4, spr-1, hda-2, lin-35, kreg-1, sir-2.1, lys-3, mef-2, tam-1, ruvb-2, sel-12, hlh-8, cbp-2, hsp-16.1, hif-1, apl-1, unc-37, tra-4, daf-15,
lin-26, spr-3, skn-1, set-6, xnp-1, cya-2, ceh-18, spr-5, lin-40, gst-4, egl-27, saeg-1, tcer-1, nasp-1, glp-1, pha-4, kin-29, kri-1, hop-1, spr-4, clk-1, Y45F10C.2, nurf-1, hda-4, fos-1,
lin-12, lsd-1, mab-5, hmg-1.2, lin-61, kgb-1, eat-2, hpl-2, lin-39, mbtr-1, daf-16, saeg-2, isp-1, crh-1

Gene list: histone deacetylase binding (GO:0042826)
